# Nephrotic range proteinuria

Organism: Homo sapiens
Source: Human Phenotype Ontology gene annotations

Severely increased amount of excretion of protein in the urine, defined as 3.5 grams per day or more in adults and 40 mg per meter-squared body surface area per hour in children.

Genes with this phenotype in their diseases (6):
- CD81 (CD81 molecule): immunodeficiency, common variable, 6 (OMIM:613496, 1/1)
- DGKE (diacylglycerol kinase epsilon): Immunoglobulin-mediated membranoproliferative glomerulonephritis (ORPHA:329903, frequent)
- OAS2 (2'-5'-oligoadenylate synthetase 2): autoimmune interstitial lung, joint, and kidney disease (OMIM:621409, 1/1)
- NOS1AP (nitric oxide synthase 1 adaptor protein): nephrotic syndrome, type 22 (OMIM:619155, 2/2)
- DDOST (dolichyl-diphosphooligosaccharide--protein glycosyltransferase non-catalytic subunit): DDOST-CDG (ORPHA:300536, very rare)
- SMARCAL1 (SNF2 related chromatin remodeling annealing helicase 1): Schimke immuno-osseous dysplasia (ORPHA:1830, frequent)

Identifier: HP:0012593
Parent terms: is a Proteinuria
